# MAPK15 (mitogen-activated protein kinase 15)

Organism: Homo sapiens
Source: KEA3, PhosphoSitePlus 2021 library
Content: substrates from PhosphoSitePlus

Substrates (3):
JUN, MAPK15, NFKBIA
